# GO0001931 uropod

Organism: Homo sapiens
Source: miEAA, miRWalk GO mature

microRNAs (28):
- hsa-let-7b-5p
- hsa-let-7e-5p
- hsa-miR-101-3p
- hsa-miR-1180-3p
- hsa-miR-124-3p
- hsa-miR-1296-5p
- hsa-miR-133a-3p
- hsa-miR-149-5p
- hsa-miR-183-5p
- hsa-miR-186-5p
- hsa-miR-18a-5p
- hsa-miR-192-5p
- hsa-miR-193b-3p
- hsa-miR-200c-3p
- hsa-miR-204-5p
- hsa-miR-215-5p
- hsa-miR-222-3p
- hsa-miR-25-3p
- hsa-miR-26b-5p
- hsa-miR-32-5p
- hsa-miR-324-3p
- hsa-miR-328-3p
- hsa-miR-331-3p
- hsa-miR-484
- hsa-miR-615-3p
- hsa-miR-877-3p
- hsa-miR-9-5p
- hsa-miR-92a-3p
